Bipolar I disorder
Homo sapiens, Enrichr library DisGeNET

Set type: genes associated with a disease
Resource: https://www.disgenet.org

Genes (65):
ABHD5 ADARB1 ADH1B ALDH2 ANKK1 BAG1 BAG3 BCL2 BDNF BMAL1 BP2 CACNA1C CCL2 CDS1 COMT DAO DAOA DAOA-AS1 DLX4 DRD1 DRD2 DTNBP1 EGR1 EGR2 EGR3
EGR4 EIF4EBP1 GADL1 GRIK3 GRM7 GRN GSK3B H19 HSPA5 HTR2A IGFBP2 KAT6B MIR206 MSRA NDUFV2 NPAS2 NR2E1 NRG1 NRG3 NRXN3 P2RX7 PON1 RARB RTN3 SAFB
SLC18A1 SLC18A2 SLC22A16 SLC6A3 SLC6A4 SOD2 ST8SIA2 SULT4A1 TEMPS TIMELESS TRPC7 TRPM2 TUBA8 XBP1 ZNF804A
